DLX6 (distal-less homeobox 6)
Homo sapiens, ChEA3 tissue library, pancreas

Content: genes co-expressed with the factor in samples of this tissue

Co-expressed genes (300):
FGF8 ADRB1 TSPY5P RP4-775C13.1 RP11-113I24.1 MSX1 MYOG AC004386.4 RP1-292B18.1 HMGN1P14 CYCSP35 AC091493.1 RP5-928E24.4 CTD-2062F14.2 RP11-43P5.1 CELF5 RPGRIP1 RP11-628J14.1 PPM1N DNAJB5P1 EMX2 RP11-534I8.1 RPS3AP46 GPR85 HTATSF1P1
AK6P2 FARSBP1 RPS5P7 MTHFD2P1 GBP1P1 RP11-350G24.2 GCM1 OR7E55P RP11-329N22.2 SEC63P2 RP6-159A1.2 RP5-964H19.2 RP11-531F16.3 PPP1R12BP1 RP11-472B18.1 CTD-2299E8.1 SLC25A48 RP11-480O10.2 UBE2HP1 VN1R8P CDY7P GNAQP1 MTND4P13 PSMC1P3 RP11-159K7.1
MTATP8P2 RP11-266E8.2 CTD-3233P19.8 RP11-382J24.2 RPL7AP69 AC008686.1 RP11-638L3.4 PRAMEF17 LARP1BP1 RP11-307L3.2 IMPDH1P6 RP3-455H14.1 ZNF66 RP11-93O17.2 AC025263.3 RPL22P18 IFNL3P1 BRD7P1 RP11-1217F2.22 SCUBE1 OR8B5P KRTAP5-4 RP11-66N5.2 ZNF736P11Y RP11-420K14.1
RP13-383K5.4 CTAGE12P RP11-104C4.6 RP11-703I16.3 OR7E148P RPS20P35 UBTFL9 RP11-548N1.1 RPS2P45 EFR3B OR2H2 OR7E21P ZNF72BP DASS-23B5.1 ZNF284 AC090453.1 SLC35G3 RP11-309P22.1 MARK2P8 UBE2NL RP11-364M6.1 LYPD4 CRB1 CDKL1 NT5C3AP1
SDAD1P2 NDUFB4P2 CDC42SE1 VEZF1P1 OR7E35P MTND1P14 CD3G ERHP1 OTUD4P1 TPT1P12 LMO3 HNRNPA1P47 RP11-532L16.1 ABC7-42418200C9.1 RPS3AP5 NIFKP4 RP11-883G10.1 RPL23AP19 SULT1A1 RHD KLLN RP11-342F17.2 MTND2P40 PDGFA SYCP3
CMB9-14B22.1 MTND5P21 ZNF92P2 UBTFL11 NPM1P14 GRM3 AC073264.10 AC010733.5 TBR1 PPP1R2B SERBP1P1 KXD1 WIF1 EYA1 FUCA1P1 SHLD2P2 TPT1P11 RP3-341D10.1 RP11-503N18.5 RPL6P21 SVIL2P SDHCP4 RNASEH2B KB-1980E6.2 CT55
TUBB4BP7 FAM110D WNT3 RP11-354K4.1 NPM1P11 CIBAR1P1 YWHAQP7 RP11-347H15.2 FAM76A CTD-2538A21.1 RP11-494M8.1 MYADML TEX56P PPIL6 RPL7P36 ZNF723 AC004938.5 SRGAP2B RP11-21G15.1 CCNDBP1 HNRNPA1P28 RHOXF2B BCDIN3D AC073055.2 ALG14
RP5-994D16.11 RP11-451G4.2 TMEM239 ZNF688 PCNX2 RP11-473P24.2 DCUN1D3 AC017078.1 FGF18 USF1 GTF2IRD2P1 RP4-791C19.1 RP4-673D20.6 DDX6P2 TTC39C HMGB3P5 AKAP17BP OPRK1 PMS2P5 MS4A10 SHCBP1L GDPGP1 PGBD4 BAG4 CCNL2P1
AC013470.6 RP11-792A8.3 HSP90AB3P CNR2 AICDA SLC13A1 MIR9-1HG ERBB4 RPS6P21 ENO4 SDC3 SPMIP2 CACNG2 PSG2 RP11-163G10.2 ARIH1 EIF2S2P5 INTS6 CD47 ZNF285 RPL23AP48 SLC60A2P1 MYO3B RPL4P1 RP11-608O8.2
CSF2RA RAD51AP1P1 RP11-474L11.5 RP11-466F5.9 RP11-383G6.4 YWHAZP3 SALL3 ZNF733P ZNF849P RP11-349N19.2 CNDP1 PGK1P2 RP11-256K7.1 HNRNPA1P23 ST13P3 TUBBP2 RP1-34L19.1 GSTA9P AC015688.3 GABBR2 NAP1L1P2 FANCD2 ZNF519P3 RP11-129B9.1 FMR1
RP11-613H2.2 NDUFAF4P2 OFD1P17 RPL7AP31 SHLD2P1 GAN EEF1GP3 STAR SCRG1 RP11-112N23.1 RP11-462L8.2 MARVELD2 RPL7AP64 RP11-123C21.2 RP11-179A10.2 NKX3-1 IL5RA RP11-694O4.1 RP11-516A11.1 KLHL34 ELAVL3 CFAP53 SENP2 AC011043.2 AC011841.1
RP11-359H18.2 LILRA5 ADNP EEF1A1P31 BCL10 AC108039.1 RP11-355O1.7 BROX TNIP3 MS4A2 RP11-39C10.1 ZNF680P1 BNIP3P8 RP11-362F19.2 RP11-114M5.1 MTND5P29 ZNF736P1Y PPIAL4G SPATA6 KIAA1210 HS3ST3B1 EEF1A1P11 SERAC1 CSRP3 AFMID
